RNA phosphodiester bond hydrolysis (GO:0090501)
Drosophila melanogaster, FlyEnrichr library GO Biological Process 2018

Set type: genes annotated to a Gene Ontology biological process

Genes (16):
Dcr-2, Dcr-1, Snp, su(f), Pcf11, Rpp20, Cpsf160, zuc, cbc, rnh1, CG18809, Trax, NHP2, CG2145, Rpp30, Pop1
